# ARPC5

Organism: Homo sapiens
Source: miEAA, miRTarBase mature

microRNAs (12):
- hsa-miR-1-3p
- hsa-miR-10a-5p
- hsa-miR-125a-5p
- hsa-miR-133a-3p
- hsa-miR-22-3p
- hsa-miR-26b-5p
- hsa-miR-30a-5p
- hsa-miR-31-5p
- hsa-miR-495-5p
- hsa-miR-548az-5p
- hsa-miR-548n
- hsa-miR-548t-5p
